BL2449 (SMARCE1)
Homo sapiens, Harmonizome dataset NURSA Protein Complexes

Set type: protein complex
Association: protein-protein complex associations by identification of protein in complex recovered using IP-MS
Measurement: protein complex by immuno-precipitation followed by mass spectrometry

Genes (129):
- HSPA1B (heat shock protein family A (Hsp70) member 1B)
- HSP90AB1 (heat shock protein 90 alpha family class B member 1)
- CHERP (calcium homeostasis endoplasmic reticulum protein)
- EEF1A2 (eukaryotic translation elongation factor 1 alpha 2)
- WRNIP1 (WRN helicase interacting protein 1)
- GDPGP1 (GDP-D-glucose phosphorylase 1)
- DDX46 (DEAD-box helicase 46)
- GOLGA4 (golgin A4)
- SMARCC2 (SWI/SNF related BAF chromatin remodeling complex subunit C2)
- TUBA3E (tubulin alpha 3e)
- RACGAP1 (Rac GTPase activating protein 1)
- NPM1 (nucleophosmin 1)
- PMS2 (PMS1 homolog 2, mismatch repair system component)
- HNRNPU (heterogeneous nuclear ribonucleoprotein U)
- C15orf40 (chromosome 15 open reading frame 40)
- GTF2IRD1 (GTF2I repeat domain containing 1)
- GTF2IRD2B (GTF2I repeat domain containing 2B)
- DDX5 (DEAD-box helicase 5)
- HSP90AA1 (heat shock protein 90 alpha family class A member 1)
- PHF8 (PHD finger protein 8)
- SF3B1 (splicing factor 3b subunit 1)
- RBP7 (retinol binding protein 7)
- LOC646976
- NAT10 (N-acetyltransferase 10)
- CCDC9 (coiled-coil domain containing 9)
- RFC1 (replication factor C subunit 1)
- CCT5 (chaperonin containing TCP1 subunit 5)
- RBM17 (RNA binding motif protein 17)
- EEF1A1 (eukaryotic translation elongation factor 1 alpha 1)
- POLR1E (RNA polymerase I subunit E)
- CUL2 (cullin 2)
- TTN (titin)
- DDX3Y (DEAD-box helicase 3 Y-linked)
- RAD50 (RAD50 double strand break repair protein)
- DDX47 (DEAD-box helicase 47)
- SHOC1 (shortage in chiasmata 1)
- CCT4 (chaperonin containing TCP1 subunit 4)
- UBA52 (ubiquitin A-52 residue ribosomal protein fusion product 1)
- ANLN (anillin, actin binding protein)
- SNRPB2 (small nuclear ribonucleoprotein polypeptide B2)
- LDB2 (LIM domain binding 2)
- DDX39A (DExD-box helicase 39A)
- XRCC6 (X-ray repair cross complementing 6)
- RIF1 (replication timing regulatory factor 1)
- PRPF40A (pre-mRNA processing factor 40A)
- U2SURP (U2 snRNP associated SURP domain containing)
- SFPQ (splicing factor proline and glutamine rich)
- HCFC1 (host cell factor C1)
- C4B (complement C4B (Chido/Rodgers blood group))
- FANCI (FA complementation group I)
- RFX7 (regulatory factor X7)
- TRIM28 (tripartite motif containing 28)
- HSPA6 (heat shock protein family A (Hsp70) member 6)
- ACTG2 (actin gamma 2, smooth muscle)
- ACAT1 (acetyl-CoA acetyltransferase 1)
- RANGAP1 (Ran GTPase activating protein 1)
- TUBB4B (tubulin beta 4B class IVb)
- API5 (apoptosis inhibitor 5)
- KIF23 (kinesin family member 23)
- TOP2A (DNA topoisomerase II alpha)
- HSPA5 (heat shock protein family A (Hsp70) member 5)
- PARP1 (poly(ADP-ribose) polymerase 1)
- PTBP1 (polypyrimidine tract binding protein 1)
- WIZ (WIZ zinc finger)
- RUVBL2 (RuvB like AAA ATPase 2)
- EFTUD2 (elongation factor Tu GTP binding domain containing 2)
- POLR1C (RNA polymerase I and III subunit C)
- NOLC1 (nucleolar and coiled-body phosphoprotein 1)
- HSPA1L (heat shock protein family A (Hsp70) member 1 like)
- ARHGEF4 (Rho guanine nucleotide exchange factor 4)
- SPTBN1 (spectrin beta, non-erythrocytic 1)
- TCOF1 (treacle ribosome biogenesis factor 1)
- SYMPK (symplekin scaffold protein)
- DHX15 (DEAH-box helicase 15)
- LMNA (lamin A/C)
- B3GLCT (beta 3-glucosyltransferase)
- NONO (non-POU domain containing octamer binding)
- DDX52 (DExD-box helicase 52)
- CCAR2 (cell cycle and apoptosis regulator 2)
- FIP1L1 (factor interacting with PAPOLA and CPSF1)
- MELK (maternal embryonic leucine zipper kinase)
- POLD1 (DNA polymerase delta 1, catalytic subunit)
- CLASP2 (cytoplasmic linker associated protein 2)
- TUBB2A (tubulin beta 2A class IIa)
- MDM4 (MDM4 regulator of p53)
- TOP1 (DNA topoisomerase I)
- RBM15 (RNA binding motif protein 15)
- HNRNPK (heterogeneous nuclear ribonucleoprotein K)
- PCBP2 (poly(rC) binding protein 2)
- POLR1B (RNA polymerase I subunit B)
- LOC100130283 (uncharacterized LOC100130283)
- CORO1C (coronin 1C)
- ZSWIM5 (zinc finger SWIM-type containing 5)
- HLTF (helicase like transcription factor)
- SMC1A (structural maintenance of chromosomes 1A)
- MYO1E (myosin IE)
- TUBB (tubulin beta class I)
- MAD1L1 (mitotic arrest deficient 1 like 1)
- SMC3 (structural maintenance of chromosomes 3)
- MATR3 (matrin 3)
- ACTG1 (actin gamma 1)
- DNM3 (dynamin 3)
- DDX17 (DEAD-box helicase 17)
- MSH6 (mutS homolog 6)
- GTF2I (general transcription factor IIi)
- PCBP1 (poly(rC) binding protein 1)
- SF3A1 (splicing factor 3a subunit 1)
- TUBB6 (tubulin beta 6 class V)
- ECT2 (epithelial cell transforming 2)
- RUVBL1 (RuvB like AAA ATPase 1)
- HSPA2 (heat shock protein family A (Hsp70) member 2)
- RBM25 (RNA binding motif protein 25)
- CLASP1 (cytoplasmic linker associated protein 1)
- HSPA8 (heat shock protein family A (Hsp70) member 8)
- RAVER1 (ribonucleoprotein, PTB binding 1)
- IGFBP3 (insulin like growth factor binding protein 3)
- RBM39 (RNA binding motif protein 39)
- RBBP7 (RB binding protein 7, chromatin remodeling factor)
- KMT2A (lysine methyltransferase 2A)
- POLR1G (RNA polymerase I subunit G)
- NOP56 (NOP56 ribonucleoprotein)
- EIF4A3 (eukaryotic translation initiation factor 4A3)
- TOP2B (DNA topoisomerase II beta)
- U2AF1 (U2 small nuclear RNA auxiliary factor 1)
- MYBBP1A (MYB binding protein 1a)
- POLR1A (RNA polymerase I subunit A)
- NUMA1 (nuclear mitotic apparatus protein 1)
- RFC2 (replication factor C subunit 2)
- POLR2E (RNA polymerase II, I and III subunit E)
